Gene list: LINC02830
Species: Homo sapiens
Database: Enrichr library lncHUB lncRNA Co-Expression
Set type: genes whose expression correlates most with the named gene across public RNA-seq samples
Resource: https://amp.pharm.mssm.edu/lnchub/

Genes (100):
AGBL5, ALG3, ATP5MF, ATP5MF-PTCD1, ATP5MJ, BANF1, BOLA3, C11orf98, C12orf56, C19orf33, C1D, C2orf68, C8orf76, CCDC73, CHRAC1, CKS1B, CLDN6, CNGB3, CRIPT, CSTL1, CTU1, DEFB126, DGUOK, DPY30, DUSP11,
E2F5, FAM90A1, GARIN5A, GJB7, GPN1, H2BW1, IAH1, KCNK15, KLK8, LHX1, LPAR3, LYPD6B, MAGOHB, MED19, MED30, MEMO1, METTL5, MIX23, MRPL3, MTX2, NCBP2AS2, NIF3L1, NIFK, NOL10, NR2F6,
NXT1, OST4, OTUB1, PDCD2L, PDCD5, PFDN4, PLSCR2, PNO1, PNOC, POLR2H, POLR2J, POLR2K, POU6F2, PPP1R14B, PRSS21, PTRHD1, RBIS, RBM38, RCE1, RPL27A, RPL28, RPP38, RPS10, RPS17, RPS27A,
RPS29, RPS7, SF3B6, SINHCAF, SNRPD2, SNRPG, STMP1, STYXL1, SYNJ2BP-COX16, TATDN1, TIMCC, TIMMDC1, TMEM179B, TMEM223, TMEM69, TPRKB, UBE2C, USP39, VDAC2, WNT10A, ZCRB1, ZNF503, ZNF670-ZNF695, ZNF90, ZNRD2
